glutamyl-tRNA(Gln) amidotransferase complex
Gallus gallus, Gene Ontology annotations

A protein complex that possesses glutamyl-tRNA(Gln) amidotransferase activity, and therefore creates Gln-tRNA by amidating Glu-tRNA; usually composed of 3 subunits: A, B, and C. Note that the C subunit may not be required in all organisms.

Identifier: GO:0030956
Parent terms: is a intracellular protein-containing complex; is a catalytic complex
Aspect: cellular component
Evidence codes: IBA biological aspect of ancestor; IEA electronic annotation

Genes annotated directly (3):
- GATB (glutamyl-tRNA amidotransferase subunit B): part of, IBA; IEA
- GATC (glutamyl-tRNA amidotransferase subunit C): part of, IBA; IEA
- QRSL1 (glutaminyl-tRNA amidotransferase subunit QRSL1): part of, IEA; IBA
